Organism: Homo sapiens
Source: Probes & Drugs

Targets (8):
- PIK3R1 (phosphoinositide-3-kinase regulatory subunit 1): cellular pActivity 8.4
- PIK3CG (phosphatidylinositol-4,5-bisphosphate 3-kinase catalytic subunit gamma): cellular pActivity 8.25
- PIK3CD (phosphatidylinositol-4,5-bisphosphate 3-kinase catalytic subunit delta): cellular pActivity 8.4
- MTOR (mechanistic target of rapamycin kinase): biochemical pActivity 5.32
- PIK3CB (phosphatidylinositol-4,5-bisphosphate 3-kinase catalytic subunit beta): cellular pActivity 8.3
- PIK3CA (phosphatidylinositol-4,5-bisphosphate 3-kinase catalytic subunit alpha): biochemical pActivity 8.05; cellular pActivity 8.05
- PI4KB (phosphatidylinositol 4-kinase beta): biochemical pActivity 5.28
- PIK3C2B (phosphatidylinositol-4-phosphate 3-kinase catalytic subunit type 2 beta): biochemical pActivity 7.54

Compound: PD085877
